Gene set: Microsatellite Instability
Species: Homo sapiens
Database: Harmonizome dataset DisGeNET Gene-Phenotype Associations
Link: https://www.disgenet.org/browser/0/1/0/C0920269
Set type: phenotype
Association: gene-phenotype associations curated from genetic association studies
Measurement: genetic association by data aggregation from genome-wide association and other genetic association studies

Genes (12):
- BRAF (B-Raf proto-oncogene, serine/threonine kinase)
- MSH3 (mutS homolog 3)
- ARID1A (AT-rich interaction domain 1A)
- HDAC2 (histone deacetylase 2)
- TGFBR2 (transforming growth factor beta receptor 2)
- BAX (BCL2 associated X, apoptosis regulator)
- TARBP2 (TARBP2 subunit of RISC loading complex)
- ACVR2A (activin A receptor type 2A)
- XPO5 (exportin 5)
- MSH6 (mutS homolog 6)
- MTHFR (methylenetetrahydrofolate reductase)
- SETD2 (SET domain containing 2, histone lysine methyltransferase)
